Organism: Homo sapiens
Source: Enrichr library UK Biobank GWAS v1
Set type: genes mapped to variants associated with a trait
Resource: https://www.ukbiobank.ac.uk/tag/gwas/

Genes (31):
APOE ARPP21 BCL11A CCDC33 CREB3L1 CRIM1 CYP1A1 DEFB112 ESR1 FGF21 ID4 KLB MAD1L1 METTL15 METTL4 MMS22L MYO18A OFCC1 ORC4 PIPOX PJA1 PKHD1 PTPRF PURG RABEPK
RMI1 SIX3 SORL1 TFAP2D TMEM161B ZBTB38

Set: Cereal intake 1458
